# Li-Fraumeni-Like Syndrome

Organism: Homo sapiens
Source: Rat Genome Database disease ontology annotations
Evidence codes: IAGP association of genotype and phenotype

Genes annotated directly (1):
- TP53 (tumor protein p53): IAGP from ClinVar PMID:11429705; IAGP from ClinVar PMID:12826609

Identifier: DOID:9008828
Parent terms: is a Li-Fraumeni syndrome
